Charcot-Marie-Tooth disease
Mus musculus, Rat Genome Database disease ontology annotations

A neuromuscular disease that is characterized by a slowly progressive degeneration of the muscles of the foot, lower leg, hand and forearm.

Identifier: DOID:10595
Synonyms: Charcot Marie disease; Charcot Marie Tooth hereditary neuropathy; Charcot Marie Tooth muscular atrophy; Charcot Marie Tooth syndrome; CMT - Charcot-Marie-Tooth disease; hereditary areflexic dystasia
Parent terms: is a motor peripheral neuropathy; is a neuromuscular disease
Child terms with annotated genes: Charcot-Marie-Tooth disease type 1 (22); Charcot-Marie-Tooth disease type 2 (63); Charcot-Marie-Tooth disease type 3 (5); Charcot-Marie-Tooth disease type 4 (26); Charcot-Marie-Tooth disease type X (6); Charcot-Marie-Tooth disease intermediate type (18); Charcot-Marie-Tooth disease type 6 (2); autosomal dominant distal hereditary motor neuronopathy 1 (1); congenital vertical talus (13)
Evidence codes: IMP mutant phenotype; ISO sequence orthology

Genes annotated directly (78):
- Aars1 (alanyl-tRNA synthetase 1): ISO from ClinVar PMID:17576681
- Arf1 (ARF GTPase 1): ISO from ClinVar PMID:12566280
- Arhgef10 (Rho guanine nucleotide exchange factor 10): ISO from ClinVar PMID:10319589
- Cntnap2 (contactin associated protein-like 2): ISO from ClinVar PMID:25648254
- Ctdp1 (CTD phosphatase subunit 1): ISO from ClinVar PMID:14517542
- Dctn1 (dynactin 1): ISO from ClinVar PMID:15326253
- Dctn2 (dynactin 2): ISO from ClinVar
- Dhx9 (DExH-box helicase 9): ISO from ClinVar PMID:25741868
- Dnajb2 (DnaJ heat shock protein family (Hsp40) member B2): ISO from ClinVar PMID:22522442
- Dnm2 (dynamin 2): ISO from ClinVar PMID:16227997
- Dnmt1 (DNA methyltransferase 1): ISO from ClinVar PMID:23521649
- Drp2 (dystrophin related protein 2): ISO from ClinVar PMID:25741868
- Dync1h1 (dynein cytoplasmic 1 heavy chain 1): ISO from ClinVar PMID:10862709; ISO from ClinVar PMID:17576681
- Egr2 (early growth response 2): ISO from ClinVar PMID:10371530
- Fgd4 (FYVE, RhoGEF and PH domain containing 4): ISO from ClinVar PMID:22734899
- Fig4 (FIG4 phosphoinositide 5-phosphatase): ISO from ClinVar PMID:16199547; ISO from CTD PMID:17572665
- Gan (giant axonal neuropathy): ISO from ClinVar PMID:24627108
- Gars1 (glycyl-tRNA synthetase 1): ISO from ClinVar PMID:10732809
- Gdap1 (ganglioside-induced differentiation-associated-protein 1): IMP PMID:24480485; ISO from ClinVar PMID:11743580; ISO PMID:12499475
- Gjb1 (gap junction protein, beta 1): ISO from ClinVar PMID:10071100; ISO from ClinVar PMID:10093067
- Gnb4 (guanine nucleotide binding protein (G protein), beta 4): ISO from ClinVar PMID:25741868
- Gstt2 (glutathione S-transferase, theta 2): severity, ISO PMID:22189569
- Hadhb (hydroxyacyl-CoA dehydrogenase trifunctional multienzyme complex subunit beta): ISO from ClinVar PMID:24314034
- Hars1 (histidyl-tRNA synthetase 1): ISO from ClinVar PMID:25741868
- Hint1 (histidine triad nucleotide binding protein 1): ISO from ClinVar PMID:22961002
- Hoxd10 (homeobox D10): ISO from CTD PMID:15146389
- Hspb1 (heat shock protein family B (small) member 1): ISO from ClinVar PMID:15122254
- Hspb8 (heat shock protein family B (small) member 8): ISO from ClinVar PMID:28492532
- Ifrd1 (interferon-related developmental regulator 1): ISO from ClinVar PMID:19409521
- Ighmbp2 (immunoglobulin mu DNA binding protein 2): ISO from ClinVar PMID:11528396
- Inf2 (inverted formin, FH2 and WH2 domain containing): ISO from ClinVar PMID:20023659
- Kars1 (lysyl-tRNA synthetase 1): ISO from ClinVar PMID:20920668
- Kif1b (kinesin family member 1B): ISO from ClinVar PMID:17576681
- Kif5a (kinesin family member 5A): ISO from ClinVar
- Lama2 (laminin, alpha 2): ISO from ClinVar PMID:25648254
- Litaf (LPS-induced TN factor): ISO from ClinVar PMID:15122712
- Lmna (lamin A): ISO from ClinVar PMID:10587585
- Lrsam1 (leucine rich repeat and sterile alpha motif containing 1): ISO from ClinVar PMID:16199547; ISO from CTD PMID:20865121
- Mars1 (methionine-tRNA synthetase 1): ISO from ClinVar PMID:23729695
- Med25 (mediator complex subunit 25): ISO from ClinVar PMID:25741868
- Mfn2 (mitofusin 2): ISO from ClinVar PMID:10508514; ISO from ClinVar PMID:10732809; ISO from ClinVar PMID:12527753
- Mme (membrane metallo endopeptidase): ISO from CTD PMID:35212467
- Morc2a (microrchidia 2A): ISO from ClinVar PMID:25741868; ISO from CTD PMID:28581500
- Mpz (myelin protein zero): ISO from CTD; ISO from OMIM; ISO from ClinVar PMID:10071056; 1 more
- mt-Atp6 (ATP synthase 6, mitochondrial): ISO from ClinVar PMID:16217706
- Mtmr2 (myotubularin related protein 2): ISO from ClinVar PMID:10802647
- Myh14 (myosin, heavy polypeptide 14): ISO from ClinVar PMID:25741868
- Ndrg1 (N-myc downstream regulated gene 1): ISO from ClinVar PMID:12872253
- Nefl (neurofilament, light polypeptide): ISO from ClinVar PMID:12477167; ISO PMID:14733962
- Nrg1 (neuregulin 1): treatment, ISO PMID:25150498
- Ntrk1 (neurotrophic tyrosine kinase, receptor, type 1): ISO from ClinVar PMID:10330344
- Ntrk2 (neurotrophic tyrosine kinase, receptor, type 2): IMP PMID:20553714
- Pdk3 (pyruvate dehydrogenase kinase, isoenzyme 3): ISO from ClinVar PMID:25741868
- Plekhg5 (pleckstrin homology and RhoGEF domain containing G5): ISO from ClinVar PMID:25741868
- Pmp22 (peripheral myelin protein 22): IMP PMID:8630243; ISO from OMIM; ISO from ClinVar PMID:10078969; 3 more
- Polg (polymerase (DNA directed), gamma): ISO from ClinVar PMID:21880868
- Prx (periaxin): ISO from ClinVar PMID:10848494; ISO from ClinVar PMID:11133365
- Rab7 (RAB7, member RAS oncogene family): ISO from ClinVar PMID:15455439
- Reep1 (receptor accessory protein 1): ISO from ClinVar PMID:24604904
- Retreg1 (reticulophagy regulator 1): ISO from ClinVar PMID:19838196
- Sbf1 (SET binding factor 1): ISO from ClinVar PMID:25741868
- Sbf2 (SET binding factor 2): ISO from ClinVar PMID:10932274; ISO from ClinVar PMID:12687498
- Scn11a (sodium channel, voltage-gated, type XI, alpha): ISO from ClinVar PMID:16199547
- Sema5a (sema domain, seven thrombospondin repeats (type 1 and type 1-like), transmembrane domain (TM) and short cytoplasmic domain, (semaphorin) 5A): ISO from ClinVar PMID:25648254
- Septin9 (septin 9): ISO from ClinVar PMID:25025039
- Setx (senataxin): ISO from ClinVar PMID:15732101
- Sh3tc2 (SH3 domain and tetratricopeptide repeats 2): ISO from ClinVar PMID:14574644
- Shank3 (SH3 and multiple ankyrin repeat domains 3): ISO from ClinVar
- Slc12a6 (solute carrier family 12, member 6): ISO from ClinVar PMID:16606917
- Slc25a46 (solute carrier family 25, member 46): ISO from CTD PMID:26168012; ISO from ClinVar PMID:28492532
- Sord (sorbitol dehydrogenase): ISO from CTD PMID:32367058
- Spg11 (SPG11, spatacsin vesicle trafficking associated): ISO from ClinVar PMID:25741868
- Sptlc1 (serine palmitoyltransferase, long chain base subunit 1): ISO from ClinVar PMID:11242106
- Tnfrsf11b (tumor necrosis factor receptor superfamily, member 11b (osteoprotegerin)): ISO PMID:21659498
- Trpv4 (transient receptor potential cation channel, subfamily V, member 4): ISO from ClinVar PMID:10463355; ISO from CTD PMID:22187434
- Ttr (transthyretin): ISO from ClinVar PMID:10211412; ISO from ClinVar PMID:10439123; ISO from ClinVar PMID:3479441; 1 more
- Wnk1 (WNK lysine deficient protein kinase 1): ISO from ClinVar PMID:15911806
- Yars1 (tyrosyl-tRNA synthetase 1): ISO from ClinVar PMID:25741868

Further genes annotated to more specific terms (60):
- Acox1 (acyl-Coenzyme A oxidase 1, palmitoyl)
- Aifm1 (apoptosis-inducing factor, mitochondrion-associated 1)
- Arhgap19 (Rho GTPase activating protein 19)
- Arid1a (AT-rich interaction domain 1A)
- Arx (aristaless related homeobox)
- Aspg (asparaginase)
- Asxl1 (ASXL transcriptional regulator 1)
- Atp1a1 (ATPase, Na+/K+ transporting, alpha 1 polypeptide)
- Atp7a (ATPase, copper transporting, alpha polypeptide)
- Atp8a2 (ATPase, aminophospholipid transporter-like, class I, type 8A, member 2)
- Bag3 (BCL2-associated athanogene 3)
- Bicd2 (BICD cargo adaptor 2)
- Bscl2 (BSCL2 lipid droplet biogenesis associated, seipin)
- Cadm3 (cell adhesion molecule 3)
- Cfap276 (cilia and flagella associated protein 276)
- Cntnap1 (contactin associated protein-like 1)
- Col12a1 (collagen, type XII, alpha 1)
- Col5a1 (collagen, type V, alpha 1)
- Cox18 (cytochrome c oxidase assembly protein 18)
- Cox6a1 (cytochrome c oxidase subunit 6A1)
- Crebbp (CREB binding protein)
- Dars2 (aspartyl-tRNA synthetase 2 (mitochondrial))
- Ddx3x (DEAD box helicase 3, X-linked)
- Dgat2 (diacylglycerol O-acyltransferase 2)
- Dhtkd1 (dehydrogenase E1 and transketolase domain containing 1)
- Evc (EvC ciliary complex subunit 1)
- Fbln5 (fibulin 5)
- Fbn1 (fibrillin 1)
- Fbxo38 (F-box protein 38)
- Gbf1 (golgi-specific brefeldin A-resistance factor 1)
- Hk1 (hexokinase 1)
- Hsp90aa1 (heat shock protein 90, alpha (cytosolic), class A member 1)
- Itpr3 (inositol 1,4,5-triphosphate receptor 3)
- Jag1 (jagged 1)
- Jph1 (junctophilin 1)
- Klhl40 (kelch-like 40)
- Klhl7 (kelch-like 7)
- Mpv17 (MpV17 mitochondrial inner membrane protein)
- Msto1 (misato 1, mitochondrial distribution and morphology regulator)
- Naglu (alpha-N-acetylglucosaminidase (Sanfilippo disease IIIB))
- Nefh (neurofilament, heavy polypeptide)
- Obsl1 (obscurin-like 1)
- Pbxip1 (pre B cell leukemia transcription factor interacting protein 1)
- Plod1 (procollagen-lysine, 2-oxoglutarate 5-dioxygenase 1)
- Pmp2 (peripheral myelin protein 2)
- Pnkp (polynucleotide kinase 3'- phosphatase)
- Polr3b (polymerase (RNA) III (DNA directed) polypeptide B)
- Ppp6r2 (protein phosphatase 6, regulatory subunit 2)
- Prps1 (phosphoribosyl pyrophosphate synthetase 1)
- Rab25 (RAB25, member RAS oncogene family)
- Scn10a (sodium channel, voltage-gated, type X, alpha)
- Scn9a (sodium channel, voltage-gated, type IX, alpha)
- Sec61a1 (SEC61 translocon subunit alpha 1)
- Slc5a7 (solute carrier family 5 (choline transporter), member 7)
- Surf1 (surfeit gene 1)
- Tfg (Trk-fused gene)
- Tmem79 (transmembrane protein 79)
- Trim2 (tripartite motif-containing 2)
- Usp14 (ubiquitin specific peptidase 14)
- Vcp (valosin containing protein)
